# melanosome

Organism: Bos taurus
Source: Gene Ontology annotations
Aspect: cellular component
Evidence codes: IBA biological aspect of ancestor; IEA electronic annotation; ISS sequence or structural similarity

A tissue-specific, membrane-bounded cytoplasmic organelle within which melanin pigments are synthesized and stored. Melanosomes are synthesized in melanocyte cells.

Genes annotated directly (6):
- CTNS (cystinosin, lysosomal cystine transporter): located in, ISS
- G3MYK6: is active in, IBA
- MLANA (melan-A): is active in, IBA | located in, IEA
- RAB27B (RAB27B, member RAS oncogene family): is active in, IBA
- RAB32 (RAB32, member RAS oncogene family): is active in, IBA
- RAB38 (RAB38, member RAS oncogene family): is active in, IBA | located in, IEA

Genes annotated directly: located in, IEA (34):
- ANKRD27 (ankyrin repeat domain 27)
- ANXA11 (annexin A11)
- ANXA2 (annexin A2)
- ANXA6 (annexin A6)
- APOE (apolipoprotein E)
- CALU (calumenin)
- CLTC (clathrin heavy chain)
- CTSD (cathepsin D)
- DNAJC5 (DnaJ heat shock protein family (Hsp40) member C5)
- ERP29 (endoplasmic reticulum protein 29)
- FASN (fatty acid synthase)
- G3N2V5
- G5E5G7
- GANAB (glucosidase II alpha subunit)
- HPS4 (HPS4 biogenesis of lysosomal organelles complex 3 subunit 2)
- LAMP1 (lysosomal associated membrane protein 1)
- MFSD12 (major facilitator superfamily domain containing 12)
- MREG (melanoregulin)
- MYH11 (myosin heavy chain 11)
- MYO5A (myosin VA)
- MYO7A (myosin VIIA)
- MYRIP (myosin VIIA and Rab interacting protein)
- NCSTN (nicastrin)
- PDCD6IP (programmed cell death 6 interacting protein)
- PDIA4 (protein disulfide isomerase family A member 4)
- RAB17 (RAB17, member RAS oncogene family)
- RAB1A (RAB1A, member RAS oncogene family)
- RAB35 (RAB35, member RAS oncogene family)
- RAB5B (RAB5B, member RAS oncogene family)
- SEC22B (SEC22 homolog B, vesicle trafficking protein)
- SERPINF1 (serpin family F member 1)
- SLC24A5 (solute carrier family 24 member 5)
- STX3 (syntaxin 3)
- TFRC (transferrin receptor)

Genes annotated directly: located in, IEA; ISS (6):
ATP6V0A1, P4HB, MMP14, RAB5C, PDIA3, CNP

Genes annotated directly: located in, ISS; IEA (29):
- AHCY (adenosylhomocysteinase)
- ATP1A1 (ATPase Na+/K+ transporting subunit alpha 1)
- ATP1B3 (ATPase Na+/K+ transporting subunit beta 3)
- ATP6V1B2 (ATPase H+ transporting V1 subunit B2)
- ATP6V1G2 (ATPase H+ transporting V1 subunit G2)
- CAPG (capping actin protein, gelsolin like)
- CCT4 (chaperonin containing TCP1 subunit 4)
- CD63 (CD63 molecule)
- CTSB (cathepsin B)
- FLOT1 (flotillin 1)
- GGH (gamma-glutamyl hydrolase)
- HSP90AA1 (heat shock protein 90 alpha family class A member 1)
- HSP90AB1 (heat shock protein 90 alpha family class B member 1)
- HSP90B1 (heat shock protein 90 beta family member 1)
- HSPA5 (heat shock protein family A (Hsp70) member 5)
- HSPA8 (heat shock protein family A (Hsp70) member 8)
- ITGB1 (integrin subunit beta 1)
- NAP1L1 (nucleosome assembly protein 1 like 1)
- PPIB (peptidylprolyl isomerase B)
- RAB5A (RAB5A, member RAS oncogene family)
- RAC1 (Rac family small GTPase 1)
- RAN (RAN, member RAS oncogene family)
- SLC1A5 (solute carrier family 1 member 5)
- SND1 (staphylococcal nuclease and tudor domain containing 1)
- TMED10 (transmembrane p24 trafficking protein 10)
- TPP1 (tripeptidyl peptidase 1)
- YWHAB (tyrosine 3-monooxygenase/tryptophan 5-monooxygenase activation protein beta)
- YWHAE (tyrosine 3-monooxygenase/tryptophan 5-monooxygenase activation protein epsilon)
- YWHAZ (tyrosine 3-monooxygenase/tryptophan 5-monooxygenase activation protein zeta)

Genes annotated directly: is active in, IBA | located in, IEA; ISS (4):
- TYRP1 (tyrosinase related protein 1)
- DCT (dopachrome tautomerase)
- PMEL (premelanosome protein)
- TYR (tyrosinase)

Further genes annotated to more specific terms (8):
- ATP7A (ATPase copper transporting alpha)
- DTNBP1 (dystrobrevin binding protein 1)
- GPNMB (glycoprotein nmb)
- GPR143 (G protein-coupled receptor 143)
- RAB7A (RAB7A, member RAS oncogene family)
- SLC1A4 (solute carrier family 1 member 4)
- TH (tyrosine hydroxylase)
- TPCN2 (two pore segment channel 2)

Identifier: GO:0042470
Parent terms: is a pigment granule
Child terms with annotated genes: melanosome membrane (16)
